# PMC1905066__F5

Organism: Homo sapiens
Source: Harmonizome dataset PFOCR Pathway Figure Associations 2024
Set type: pathway
Association: protein-pathway associations extracted from figures in published literature
Measurement: association by literature curation

CRP and mannan-binding lectin (MBL) on complement activation (Pathway Figure Optical Character Recognition, )

Genes (7):
C3 CRP C1S ME2 C1R C9 C2

Study: PMC1905066
Link: https://pfocr.wikipathways.org/figures/PMC1905066__F5.html
